# FRAS1

Organism: Homo sapiens
Source: miEAA, NPInter mature

microRNAs (13):
- hsa-miR-101-3p
- hsa-miR-1197
- hsa-miR-125b-2-3p
- hsa-miR-140-3p
- hsa-miR-16-2-3p
- hsa-miR-302c-3p
- hsa-miR-3143
- hsa-miR-374a-3p
- hsa-miR-410-3p
- hsa-miR-548u
- hsa-miR-577
- hsa-miR-606
- hsa-miR-641
